Compounds and their targets, Probes & Drugs
Organism: Homo sapiens
Each line gives the genes, then the name.

TGM2 (covalent) -> PD137901
TGM2 (covalent) -> PD137905
TGM2 (covalent) -> PD137907
TGM2 (covalent) -> PD137909
TGM2 (covalent) -> PD137911
TGM2 (covalent) -> PD137915
TGM2 (covalent) -> PD137921
TGM2 (covalent) -> PD137927
TGM2 (covalent) -> PD137931
TGM2 (covalent) -> PD137935
TGM2 (covalent) -> PD137941
TGM2 (covalent) -> PD137947
TGM2 (covalent) -> PD138222
TGM2 (covalent) -> PD138234
TGM2 (covalent) -> PD138238
TGM2 (covalent) -> PD138240
TGM2 (covalent) -> PD139710
TGM2 (covalent) -> PD225286
TGM2 (covalent; biochemical pActivity 4.05) -> PD225282
TGM2 (covalent; biochemical pActivity 4.05) -> PD235424
TGM2 (covalent; biochemical pActivity 4.21) -> PD235430
TGM2 (covalent; biochemical pActivity 4.22) -> PD137567
TGM2 (covalent; biochemical pActivity 4.28) -> PD137518
TGM2 (covalent; biochemical pActivity 4.32) -> PD137504
TGM2 (covalent; biochemical pActivity 4.32) -> PD137522
TGM2 (covalent; biochemical pActivity 4.33) -> PD225280
TGM2 (covalent; biochemical pActivity 4.37) -> PD139577
TGM2 (covalent; biochemical pActivity 4.38) -> PD225202
TGM2 (covalent; biochemical pActivity 4.4) -> PD137494
TGM2 (covalent; biochemical pActivity 4.4) -> PD137520
TGM2 (covalent; biochemical pActivity 4.41) -> PD137528
TGM2 (covalent; biochemical pActivity 4.42) -> PD235431
TGM2 (covalent; biochemical pActivity 4.44) -> PD137506
TGM2 (covalent; biochemical pActivity 4.44) -> PD137508
TGM2 (covalent; biochemical pActivity 4.45) -> PD137498
TGM2 (covalent; biochemical pActivity 4.48) -> PD225234
TGM2 (covalent; biochemical pActivity 4.49) -> PD137490
TGM2 (covalent; biochemical pActivity 4.49; cellular pActivity 4.5) -> PD139621
TGM2 (covalent; biochemical pActivity 4.5) -> NC9
TGM2 (covalent; biochemical pActivity 4.51) -> PD235427
